muscle hypertrophy
Mus musculus, Gene Ontology annotations

The muscle system process that results in enlargement or overgrowth of all or part of a muscle organ due to an increase in the size of its muscle cells. Physiological hypertrophy is a normal process during development (it stops in cardiac muscle after adolescence) and can also be brought on in response to demand. In athletes cardiac and skeletal muscles undergo hypertrophy stimulated by increasing muscle activity on exercise. Smooth muscle cells in the uterus undergo hypertrophy during pregnancy.

Identifier: GO:0014896
Parent terms: is a muscle system process
Child terms with annotated genes: physiological muscle hypertrophy (16); muscle hypertrophy in response to stress (23); smooth muscle hypertrophy (1); striated muscle hypertrophy (50)
Aspect: biological process
Evidence codes: IEA electronic annotation; ISO sequence orthology

Genes annotated directly (1):
- Igf1 (insulin-like growth factor 1): involved in, IEA; ISO

Further genes annotated to more specific terms (51):
Meis1, Ctf1, Nppb, Kcnn4, Sorbs2, Ar, Agt, Mef2c, Atp2a2, Inpp5f, Ryr2, Kdm4a, Camta2, Adra1b, Myoc, Smad1, Ang2, Tiam1, Mir208b, Cyba, Ppp3ca, Pdlim5, Hey2, Bmp4, Gata6,
Chaer1, Klf15, Akap13, Ezh2, Myocd, Myh7, Tcap, Gsk3b, Nppa, Htr2b, Csrp3, Prkg1, Agtr2, Lep, Bmp2, Rap1gds1, Gata4, Nfatc3, Pak2, Zfp418, Ttn, Myh6, Smad4, Adra1a, Map2k4,
Camk2d
